Organism: Drosophila melanogaster
Source: FlyEnrichr library GO Biological Process GeneRIF
Set type: genes linked to the term through PubMed papers that mention both

Genes (10):
- Abl (Abl tyrosine kinase)
- arm (armadillo)
- Dronc (Death regulator Nedd2-like caspase)
- fra (frazzled)
- HDAC4 (Histone deacetylase 4)
- N (Notch)
- nmo (nemo)
- pk (prickle)
- shg (shotgun)
- Sik3 (Salt-inducible kinase 3)

Gene set: signal transduction by protein phosphorylation (GO:0023014)
